Structure: small intestine (part 2 of 3)
Species: Mus musculus
Database: Alliance of Genome Resources curated wild-type expression
Identifier: EMAPA:32834
Parent terms: part of intestine
Child terms with annotated genes: jejunum (772); duodenum (913); ileum (1173); small intestine crypt of lieberkuhn (65); small intestine epithelium (162); small intestine Peyer's patch (1); intestinal villus (102); small intestine wall (197); small intestine mesenchyme (59); Brunner's gland (2); small intestine vascular element (3)
Aspect: anatomical structure
Further genes annotated only to more specific terms: 1206

Genes expressed here, continued:
- Gfra4: (TS21, RT-PCR) PMID:22855506; (TS22, RT-PCR) PMID:22855506; 2 more
- Gga2: (TS26, RT-PCR) PMID:17983586
- Ghr: (TS28, knock-in reporter) PMID:24194600
- Ghrhr: (TS28, knock-in reporter) PMID:24194600
- Gimap6: (TS28, knock-in reporter) PMID:24194600
- Gimap8 (GTPase, IMAP family member 8): (TS28, knock-in reporter) PMID:24194600
- Ginm1 (glycoprotein integral membrane 1): (TS28, knock-in reporter) PMID:24194600
- Gipc1: (TS28, northern) PMID:15527962
- Gja10: (TS28, RT-PCR) PMID:10329667
- Gja4: (TS26, immunohistochemistry) PMID:26079578
- Gli1: (TS24, RT-PCR) PMID:23266329
- Gli2: (TS24, RT-PCR) PMID:23266329
- Glis1: (TS28, northern) PMID:12042312
- Glis3: (TS28, northern) PMID:14500813
- Glrx3: (TS28, knock-in reporter) PMID:24194600
- Glul: (TS28, knock-in reporter) PMID:17557305
- Gm11545: (TS28, RT-PCR) PMID:31322925
- Gm19656: (TS28, RT-PCR) PMID:34861058
- Gm20544 (predicted gene 20544): (TS28, RT-PCR) PMID:36134711
- Gm40264: (TS28, RT-PCR) PMID:28335007
- Gm44934: (TS28, RT-PCR) PMID:34861058
- Gm45188: (TS28, RT-PCR) PMID:34861058
- Gna11: (TS28, knock-in reporter) PMID:24194600
- Gnao1: (TS28, knock-in reporter) PMID:24194600
- Gpa33: (TS24, northern) PMID:10960348; (TS28, northern) PMID:10960348; 2 more
- Gpr137b: (TS28, knock-in reporter) PMID:24194600
- Gpr151: (TS28, RT-PCR)
- Gpr156: (TS28, knock-in reporter) PMID:24194600
- Gpr183: (TS28, knock-in reporter) PMID:24194600
- Gpr19 (G protein-coupled receptor 19): (TS28, RT-PCR)
- Gpr22: (TS28, knock-in reporter) PMID:24194600
- Gpr37: (TS28, RT-PCR)
- Gpr87: (TS28, knock-in reporter) PMID:24194600
- Gpx3: (TS28, northern) PMID:9508085
- Gramd1c: (TS28, knock-in reporter) PMID:24194600
- Grb2: (TS27, RNA in situ) PMID:7689150
- Grcc10: (TS28, knock-in reporter) PMID:24194600
- Grem1: (TS26, RT-PCR) PMID:17299133
- Grhl3: (TS22, RT-PCR) PMID:23266329
- Gria4: (TS28, RT-PCR)
- Grik1: (TS28, knock-in reporter) PMID:24194600
- Grik5: (TS28, RT-PCR)
- Grk5: (TS28, RT-PCR)
- Grtp1: (TS28, RT-PCR) PMID:11564724; (TS28, northern) PMID:11564724
- Gsc: (TS28, RT-PCR) PMID:9598346
- Gsdmc: (TS28, northern) PMID:17350798; (TS28, RNA in situ) PMID:17350798
- Gsdmc2: (TS28, RNA in situ) PMID:17350798; (TS28, northern) PMID:17350798
- Gsdmc3: (TS28, RNA in situ) PMID:17350798; (TS28, northern) PMID:17350798
- Gsdmc4: (TS28, northern) PMID:17350798; (TS28, RNA in situ) PMID:17350798
- Gsdmd: (TS28, northern) PMID:18693275; (TS28, northern) PMID:17350798
- Gsdme: (TS28, northern) PMID:8649829
- Gsk3b: (TS28, RT-PCR)
- Gsn: (TS28, western) PMID:9819354
- Gspt2: (TS28, knock-in reporter) PMID:24194600
- Gtpbp10: (TS28, knock-in reporter) PMID:24194600
- Gtsf1l: (TS28, RT-PCR) PMID:17919994
- Gucy2c: (TS28, northern) PMID:8780725
- Gzmk: (TS28, RT-PCR) PMID:10407175
- H1f0: (TS28, immunohistochemistry) PMID:28766996
- H1f10: (TS28, knock-in reporter) PMID:24194600
- H2-D1: (TS28, RT-PCR) PMID:18416856
- H2-K1: (TS28, RT-PCR) PMID:18416856
- H2-M2 (histocompatibility 2, M region locus 2): (TS28, RT-PCR) PMID:18416856
- H2-M3: (TS28, RT-PCR) PMID:18416856
- H2-Q1: (TS28, RT-PCR) PMID:18416856
- H2-Q10: (TS28, RT-PCR) PMID:18416856
- H2-Q2: (TS28, RT-PCR) PMID:18416856
- H2-Q4: (TS28, RT-PCR) PMID:18416856
- H2-Q5: (TS28, RT-PCR) PMID:18416856
- H2-Q6: (TS28, RT-PCR) PMID:18416856
- H2-Q7: (TS28, RT-PCR) PMID:18416856
- H2-T11-ps (histocompatibility 2, T region locus 11, pseudogene): (TS28, RT-PCR) PMID:18416856
- H2-T13: (TS28, RT-PCR) PMID:18416856
- H2-T22: (TS28, RT-PCR) PMID:18416856
- H2-T23: (TS28, RT-PCR) PMID:18416856
- H2-T24: (TS28, RT-PCR) PMID:18416856
- H2-T27: (TS28, RT-PCR) PMID:18416856
- H2-T3: (TS28, RT-PCR) PMID:18416856
- H2-T5: (TS28, RT-PCR) PMID:18416856
- H2-T7: (TS28, RT-PCR) PMID:18416856
- H2ax: (TS28, immunohistochemistry) PMID:29321668
- Hcrtr1: (TS28, RT-PCR)
- Hdac1: (TS21, western) PMID:15060137; (TS20, western) PMID:15060137; 2 more
- Hdac10: (TS28, knock-in reporter) PMID:24194600
- Hdac2: (TS23, western) PMID:15060137; (TS20, western) PMID:15060137; 2 more
- Hdac3 (histone deacetylase 3): (TS20, western) PMID:15060137; (TS21, western) PMID:15060137
- Heg1: (TS28, knock-in reporter) PMID:24194600
- Hells: (TS28, knock-in reporter) PMID:24194600
- Hemgn: (TS28, knock-in reporter) PMID:24194600
- Hes6: (TS26, RT-PCR) PMID:17299133
- Hey2: (TS28, northern) PMID:10692439
- Heyl: (TS28, knock-in reporter) PMID:24194600
- Hint1: (TS28, RNA in situ) PMID:12748294
- Hipk2: (TS28, RT-PCR) PMID:11798164
- Hipk4: (TS28, knock-in reporter) PMID:24194600
- Hlx: (TS28, RNase protection) PMID:1672660
- Hmbs: (TS28, knock-in reporter) PMID:24194600
- Hmcn2: (TS28, knock-in reporter) PMID:24194600
- Hmga1: (TS28, northern) PMID:10767541; (TS27, northern) PMID:10767541
- Hnf4a: (TS26, RT-PCR) PMID:17299133; (TS27, RT-PCR) PMID:18803630; 5 more
- Hnf4g: (TS28, RT-PCR) PMID:10786614; (TS26, RT-PCR) PMID:17299133; 2 more
- Hnrnpc: (TS28, knock-in reporter) PMID:24194600
- Hoxa1 (homeobox A1): (TS23, RT-PCR) PMID:16971476; (TS18, RT-PCR) PMID:16971476; 2 more
- Hoxa2: (TS18, RT-PCR) PMID:16971476; (TS25, RT-PCR) PMID:16971476; 2 more
- Hoxa3: (TS23, RT-PCR) PMID:16971476; (TS21, RT-PCR) PMID:16971476; 2 more
- Hoxa6: (TS23, RT-PCR) PMID:16971476; (TS18, RT-PCR) PMID:16971476; 2 more
- Hoxa7: (TS18, RT-PCR) PMID:16971476; (TS23, RT-PCR) PMID:16971476; 2 more
- Hoxb1: (TS18, RT-PCR) PMID:16971476; (TS25, RT-PCR) PMID:16971476; 2 more
- Hoxb3: (TS23, RT-PCR) PMID:16971476; (TS21, RT-PCR) PMID:16971476; 2 more
- Hoxb5: (TS18, RT-PCR) PMID:16971476; (TS25, RT-PCR) PMID:16971476; 2 more
- Hoxb7: (TS25, RT-PCR) PMID:16971476; (TS23, RT-PCR) PMID:16971476; 2 more
- Hoxc4: (TS23, RT-PCR) PMID:16971476; (TS18, RT-PCR) PMID:16971476; 2 more
- Hoxc5: (TS18, RT-PCR) PMID:16971476; (TS21, RT-PCR) PMID:16971476; 2 more
- Hoxc8: (TS23, RT-PCR) PMID:16971476; (TS18, RT-PCR) PMID:16971476; 2 more
- Hoxd3: (TS21, RT-PCR) PMID:16971476; (TS18, RT-PCR) PMID:16971476; 2 more
- Hoxd4: (TS18, RT-PCR) PMID:16971476; (TS25, RT-PCR) PMID:16971476; 2 more
- Hras: (TS24, RT-PCR) PMID:28117393; (TS19, RT-PCR) PMID:28117393; 3 more
- Hsd17b11: (TS28, knock-in reporter) PMID:24194600
- Hsf1: (TS28, knock-in reporter) PMID:24194600
- Hsf2: (TS28, knock-in reporter) PMID:24194600
- Hspb1: (TS28, knock-in reporter) PMID:24194600
- Hspb2: (TS28, knock-in reporter) PMID:24194600
- Htr2a: (TS28, RT-PCR) PMID:10627607
- Htr2b: (TS28, RT-PCR); (TS28, RT-PCR) PMID:10627607; 3 more
- Htr3b: (TS28, knock-in reporter) PMID:24194600
- Htr4: (TS28, RT-PCR)
- Htr7: (TS28, RT-PCR)
- Hyal2: (TS28, RT-PCR) PMID:18772348
- Ice2 (interactor of little elongation complex ELL subunit 2): (TS28, northern) PMID:11297529
- Ifnar2: (TS28, northern) PMID:11154225
- Ifng (interferon gamma): (TS27, RT-PCR) PMID:35493520; (TS26, RT-PCR) PMID:35493520
- Ifnk: (TS28, knock-in reporter) PMID:24194600
- Ift74: (TS28, knock-in reporter) PMID:24194600
- Igf2bp1: (TS25, immunohistochemistry) PMID:15121863; (TS28, RT-PCR) PMID:15121863; 4 more
- Igf2r: (TS21, knock-in reporter) PMID:9076684; (TS25, knock-in reporter) PMID:9076684
- Igfl3: (TS28, knock-in reporter) PMID:24194600
- Igha: (TS26, RT-PCR) PMID:35493520; (TS27, RT-PCR) PMID:35493520
- Ighm: (TS27, RT-PCR) PMID:35493520; (TS26, RT-PCR) PMID:35493520
- Ihh: (TS26, RT-PCR) PMID:17299133; (TS24, RT-PCR) PMID:23266329; 2 more
- Il10rb (interleukin 10 receptor, beta): (TS28, northern) PMID:12584606
- Il11ra1: (TS28, RT-PCR) PMID:9073505
- Il12a: (TS28, knock-in reporter) PMID:24194600
- Il1a: (TS28, knock-in reporter) PMID:24194600
- Il1b: (TS27, RT-PCR) PMID:35493520; (TS26, RT-PCR) PMID:35493520
- Il34: (TS28, RT-PCR) PMID:20504948
- Il4: (TS26, RT-PCR) PMID:35493520; (TS27, RT-PCR) PMID:35493520
- Il6: (TS26, RT-PCR) PMID:35493520; (TS27, RT-PCR) PMID:35493520
- Il6st: (TS28, knock-in reporter) PMID:24194600
- Il7: (TS28, knock-in reporter) PMID:22786774
- Ilk: (TS28, knock-in reporter) PMID:24194600
- Impa1: (TS28, western) PMID:23205734
- Impa2: (TS28, western) PMID:23205734
- Ing2: (TS28, knock-in reporter) PMID:24194600
- Inpp5a: (TS28, RT-PCR) PMID:26051944
- Insl5: (TS28, RT-PCR); (TS28, RT-PCR) PMID:27069866
- Ints10: (TS28, knock-in reporter) PMID:24194600
- Ints12: (TS28, knock-in reporter) PMID:24194600
- Ipo8: (TS28, knock-in reporter) PMID:24194600
- Ipp: (TS28, knock-in reporter) PMID:24194600
- Irak2: (TS28, knock-in reporter) PMID:24194600
- Irf1 (interferon regulatory factor 1): (TS27, RT-PCR) PMID:35493520; (TS26, western) PMID:35493520; 2 more
- Irf6: (TS26, RT-PCR) PMID:17299133
- Irf8: (TS28, knock-in reporter) PMID:24194600
- Irx1: (TS28, knock-in reporter) PMID:24194600
- Isca1: (TS28, knock-in reporter) PMID:24194600
- Isx: (TS18, RT-PCR) PMID:16971476; (TS27, knock-in reporter) PMID:18093975; 7 more
- Itch: (TS28, knock-in reporter) PMID:24194600
- Itga3: (TS22, immunohistochemistry) PMID:12921739
- Itga8: (TS28, knock-in reporter) PMID:24194600
- Itgb1 (integrin beta 1 (fibronectin receptor beta)): (TS22, immunohistochemistry) PMID:12921739
- Itln1: (TS28, RT-PCR) PMID:15222482
- Iws1: (TS28, immunohistochemistry) PMID:30208029
- Izumo1r: (TS28, RT-PCR) PMID:11111049
- Jag1: (TS28, RNA in situ) PMID:12617809
- Jag2: (TS28, northern) PMID:9315665; (TS28, RNA in situ) PMID:12617809
- Jak1: (TS26, RT-PCR) PMID:35493520; (TS27, RT-PCR) PMID:35493520
- Jak2: (TS26, western) PMID:35493520; (TS27, western) PMID:35493520
- Jak3: (TS26, RT-PCR) PMID:35493520; (TS27, RT-PCR) PMID:35493520
- Jam2: (TS28, knock-in reporter) PMID:24194600
- Jam3: (TS28, knock-in reporter) PMID:24194600
- Junb: (TS28, knock-in reporter) PMID:24194600
- Jup: (TS28, knock-in reporter) PMID:24194600
- Kat2a: (TS28, northern) PMID:9742083
- Kat2b: (TS28, northern) PMID:9742083
- Katnb1: (TS28, knock-in reporter) PMID:24194600
- Kcnb1: (TS28, knock-in reporter) PMID:24194600
- Kcnma1: (TS28, RT-PCR) PMID:16081418
- Kcnq2: (TS28, RT-PCR)
- Kif1b: (TS28, knock-in reporter) PMID:24194600
- Kif21a: (TS28, knock-in reporter) PMID:24194600
- Kif26b: (TS28, knock-in reporter) PMID:24194600
- Kif3b: (TS28, western) PMID:7559760
- Kif3c: (TS28, knock-in reporter) PMID:24194600
- Kif5a: (TS28, knock-in reporter) PMID:24194600
- Kifbp: (TS19, RNA in situ) PMID:29192291
- Kifc2: (TS28, knock-in reporter) PMID:24194600
- Klb: (TS28, northern) PMID:11044614
- Klf13: (TS28, northern) PMID:10642511
- Klf4: (TS28, RNase protection) PMID:9428642; (TS28, RNase protection) PMID:10330488
- Klf5: (TS26, RT-PCR) PMID:17299133; (TS24, RT-PCR) PMID:23266329; 2 more
- Klf7 (Kruppel-like transcription factor 7 (ubiquitous)): (TS28, knock-in reporter) PMID:24194600
- Klhdc2: (TS28, knock-in reporter) PMID:24194600
- Klhdc7a: (TS28, knock-in reporter) PMID:24194600
- Kntc1: (TS28, knock-in reporter) PMID:24194600
- Kpna1: (TS28, RT-PCR) PMID:12034493
- Kras: (TS19, RT-PCR) PMID:28117393; (TS27, RT-PCR) PMID:28117393; 5 more
- Krt18: (TS28, northern) PMID:11062258
- Krt19: (TS28, northern) PMID:11062258
- Krt8: (TS28, northern) PMID:11062258
- Ksr1: (TS28, RT-PCR) PMID:12133899
- Ktn1: (TS28, northern) PMID:8912005
- L1cam (L1 cell adhesion molecule): (TS20, RT-PCR) PMID:17131407
- L3mbtl2: (TS28, northern) PMID:22770845
- Lama3: (TS28, immunohistochemistry) PMID:18276594
- Lama5: (TS28, knock-in reporter) PMID:24194600
- Lats2: (TS28, RT-PCR)
- Lcn2 (lipocalin 2): (TS28, knock-in reporter) PMID:24194600
- Ldah: (TS28, knock-in reporter) PMID:24194600
- Ldlr: (TS20, RNA in situ) PMID:21518694
- Leprotl1: (TS28, knock-in reporter) PMID:24194600
- Lfng: (TS28, northern) PMID:10341080; (TS28, RNA in situ) PMID:12617809
- Lgals3: (TS28, knock-in reporter) PMID:24194600
- Lgals4: (TS28, RT-PCR) PMID:16786157; (TS28, RNA in situ) PMID:16786157; 1 more
- Lgals6: (TS28, northern) PMID:9446608; (TS28, RT-PCR) PMID:16786157
- Lgals9: (TS28, northern) PMID:9153289; (TS28, northern) PMID:9038233
- Lgr4: (TS28, RT-PCR) PMID:24139799; (TS25, RT-PCR) PMID:24139799; 1 more
- Lgr5: (TS23, RNA in situ) PMID:41015031; (TS23, knock-in reporter) PMID:35830795; 9 more
- Lima1: (TS28, knock-in reporter) PMID:24194600
- Limch1: (TS28, knock-in reporter) PMID:24194600
- Lin28a: (TS28, immunohistochemistry) PMID:14643679
- Liph: (TS28, northern) PMID:12213196
- Llgl2: (TS28, knock-in reporter) PMID:24194600; (TS22, RT-PCR) PMID:23266329; 1 more
- Lmbr1: (TS28, RT-PCR)
- Lmbr1l: (TS28, RT-PCR)
- Lmo1: (TS28, northern) PMID:2052354
- Lmo2: (TS28, northern) PMID:9736723
- Lmo3: (TS21, RNA in situ) PMID:41015031; (TS26, RNA in situ) PMID:41015031; 6 more
- Lmo4: (TS28, northern) PMID:9736723; (TS28, western) PMID:15805422
- Lpar1: (TS28, knock-in reporter) PMID:24194600
- Lpar3 (lysophosphatidic acid receptor 3): (TS28, RT-PCR) PMID:11313151
- Lpar5: (TS28, northern) PMID:16774927
- Lpar6: (TS28, knock-in reporter) PMID:24194600
- Lpcat2b: (TS28, knock-in reporter) PMID:24194600
- Lpcat3: (TS26, RT-PCR) PMID:25898003; (TS26, western) PMID:25898003
- Lpp: (TS28, RT-PCR) PMID:19111675; (TS28, knock-in reporter) PMID:24194600
- Lrch1: (TS28, knock-in reporter) PMID:24194600
- Lrfn3: (TS28, northern) PMID:16828986
- Lrp1: (TS28, knock-in reporter) PMID:24194600
- Lrp5: (TS28, RT-PCR)
- Lrrc49: (TS28, knock-in reporter) PMID:24194600
- Lrrc58: (TS26, RT-PCR) PMID:41213800
- Lrrfip1: (TS28, knock-in reporter) PMID:24194600
- Lrrk1 (leucine-rich repeat kinase 1): (TS28, knock-in reporter) PMID:24194600; (TS28, northern) PMID:18045479
- Lrrk2: (TS28, northern) PMID:18045479
- Ltf: (TS28, RT-PCR) PMID:15222482
- Ly6d (lymphocyte antigen 6 family member D): (TS26, RT-PCR) PMID:35493520; (TS27, RT-PCR) PMID:35493520
- Ly6g: (TS26, RT-PCR) PMID:35493520; (TS27, RT-PCR) PMID:35493520
- Ly96 (lymphocyte antigen 96): (TS28, northern) PMID:10891475
- Lypla1: (TS28, knock-in reporter) PMID:24194600
- Lyve1: (TS26, immunohistochemistry) PMID:41015031; (TS23, immunohistochemistry) PMID:41015031; 1 more
- Lyz1: (TS28, immunohistochemistry) PMID:16032658
- Lyz2: (TS28, immunohistochemistry) PMID:16032658
- M6pr: (TS23, RNA in situ) PMID:1319896; (TS21, RNA in situ) PMID:1319896
- Macir: (TS28, knock-in reporter) PMID:24194600
- Macrod2: (TS28, RT-PCR) PMID:30619475
- Mad2l2: (TS28, western) PMID:23463509
- Madcam1: (TS26, RT-PCR) PMID:17299133
- Maged1: (TS26, western) PMID:15272023
- Magi3: (TS28, RT-PCR) PMID:15652357
- Magoh: (TS25, RT-PCR) PMID:16009965; (TS27, RT-PCR) PMID:16009965
- Malrd1: (TS28, northern) PMID:23747249; (TS28, RT-PCR) PMID:23747249; 1 more
- Map3k7: (TS28, knock-in reporter) PMID:24194600
- Map7: (TS28, western) PMID:9745708; (TS28, northern) PMID:9745708; 2 more
- Mapk1 (mitogen-activated protein kinase 1): (TS26, western) PMID:35493520; (TS27, western) PMID:35493520
- Mapk14: (TS27, western) PMID:35493520; (TS26, western) PMID:35493520
- Mapk15: (TS28, knock-in reporter) PMID:24194600
- Mapk3: (TS26, western) PMID:35493520; (TS27, western) PMID:35493520
- Mapk8: (TS27, western) PMID:35493520; (TS26, western) PMID:35493520
- Mapk9: (TS27, western) PMID:35493520; (TS26, western) PMID:35493520
- Mapkapk2 (MAP kinase-activated protein kinase 2): (TS28, RT-PCR)
- Mapkbp1: (TS28, knock-in reporter) PMID:24194600
- Mars2: (TS28, knock-in reporter) PMID:24194600
- Marveld2: (TS28, knock-in reporter) PMID:24194600
- Mast3: (TS28, knock-in reporter) PMID:24194600
- Mbd5: (TS28, knock-in reporter) PMID:25001218
- Mcoln1: (TS26, RT-PCR) PMID:25521295; (TS27, RT-PCR) PMID:25521295; 1 more
- Mcoln3 (mucolipin 3): (TS26, RT-PCR) PMID:25521295; (TS28, RT-PCR) PMID:25521295; 1 more
- Mcrs1: (TS28, knock-in reporter) PMID:24194600
- Mdp1: (TS28, knock-in reporter) PMID:24194600
- Mecp2: (TS28, western) PMID:11809720
- Med1: (TS28, northern) PMID:12093747
- Med11: (TS28, knock-in reporter) PMID:24194600
- Med13: (TS28, northern) PMID:12093747
- Med24: (TS28, northern) PMID:12093747
- Meis1: (TS28, knock-in reporter) PMID:24194600
- Meltf (melanotransferrin): (TS28, RT-PCR) PMID:15716025
- Mepce: (TS28, knock-in reporter) PMID:24194600
- Mettl16: (TS28, knock-in reporter) PMID:24194600
- Mettl21c: (TS28, knock-in reporter) PMID:24194600
- Mettl22: (TS28, knock-in reporter) PMID:24194600
- Mfng: (TS28, northern) PMID:10341080
- Mfsd8: (TS28, knock-in reporter) PMID:24194600
- Mib1: (TS28, northern) PMID:16061358
- Mib2: (TS28, northern) PMID:17987667
- Mir17: (TS28, RT-PCR) PMID:21660949; (TS23, RT-PCR) PMID:21660949; 1 more
- Mir18: (TS28, RT-PCR) PMID:21660949; (TS23, RT-PCR) PMID:21660949; 1 more
- Mir19a: (TS21, RT-PCR) PMID:21660949; (TS28, RT-PCR) PMID:21660949; 1 more
- Mir19b-1 (microRNA 19b-1): (TS28, RT-PCR) PMID:21660949; (TS21, RT-PCR) PMID:21660949; 1 more
- Mir19b-2: (TS23, RT-PCR) PMID:21660949; (TS21, RT-PCR) PMID:21660949; 1 more
- Mir20a: (TS23, RT-PCR) PMID:21660949; (TS21, RT-PCR) PMID:21660949; 1 more
- Mir3099: (TS28, RT-PCR) PMID:21466694
- Mir322: (TS26, RT-PCR) PMID:41213800
- Mir344b: (TS28, RT-PCR) PMID:27034842
- Mir344c: (TS28, RT-PCR) PMID:27034842
- Mir503: (TS26, RT-PCR) PMID:41213800
- Mir92-1: (TS28, RT-PCR) PMID:21660949; (TS23, RT-PCR) PMID:21660949; 1 more
- Mitf: (TS28, RT-PCR) PMID:12652657
- Mki67: (TS28, immunohistochemistry) PMID:22579044; (TS28, immunohistochemistry) PMID:29321668; 2 more
- Mlph: (TS28, northern) PMID:11504925
- Mlx: (TS28, knock-in reporter) PMID:24194600
- Mmd: (TS28, RT-PCR) PMID:18769639
- Mmd2: (TS28, RT-PCR) PMID:18769639
- Mmgt2: (TS28, knock-in reporter) PMID:24194600
- Mmp10: (TS27, RT-PCR) PMID:35493520; (TS26, RT-PCR) PMID:35493520
- Mmp12: (TS27, RT-PCR) PMID:35493520; (TS26, RT-PCR) PMID:35493520
- Mmp13: (TS26, RT-PCR) PMID:35493520; (TS27, RT-PCR) PMID:35493520
- Mmp16: (TS28, RT-PCR); (TS28, knock-in reporter) PMID:24194600
- Mmp17: (TS28, RT-PCR)
- Mmp19: (TS27, RT-PCR) PMID:35493520; (TS26, RT-PCR) PMID:35493520
- Mmp2: (TS27, RT-PCR) PMID:35493520; (TS26, RT-PCR) PMID:35493520
- Mmp3: (TS26, western) PMID:35493520; (TS26, RT-PCR) PMID:35493520; 2 more
- Mmp7: (TS26, RT-PCR) PMID:35493520; (TS26, western) PMID:35493520; 5 more
- Mmp8: (TS26, RT-PCR) PMID:35493520; (TS26, western) PMID:35493520; 2 more
- Mob2: (TS28, knock-in reporter) PMID:24194600
- Mogs: (TS28, knock-in reporter) PMID:24194600
- Moxd1: (TS28, knock-in reporter) PMID:24194600
- Mpzl2: (TS28, knock-in reporter) PMID:24194600
- Mreg: (TS28, northern) PMID:15550542
- Mrgpre: (TS28, knock-in reporter) PMID:24194600
- Mrm3: (TS28, knock-in reporter) PMID:24194600
- Mrpl18: (TS28, knock-in reporter) PMID:24194600
- Mrpl22: (TS28, knock-in reporter) PMID:24194600
- Mrpl58 (mitochondrial ribosomal protein L58): (TS28, knock-in reporter) PMID:24194600
- Mrps18c (mitochondrial ribosomal protein S18C): (TS28, knock-in reporter) PMID:24194600
- Mrps25 (mitochondrial ribosomal protein S25): (TS28, knock-in reporter) PMID:24194600
- Msi1: (TS28, northern) PMID:8660864
- Msi2: (TS28, northern) PMID:11588182
- Msx2: (TS28, RT-PCR) PMID:20460112; (TS21, RT-PCR) PMID:20460112; 4 more
- Mt1: (TS28, northern) PMID:14525987
- Mtf1 (metal response element binding transcription factor 1): (TS28, knock-in reporter) PMID:24194600
- Mtf2: (TS28, northern) PMID:17266133
- Mthfd1: (TS28, RT-PCR) PMID:24733394
- Mthfd1l: (TS28, RT-PCR) PMID:24733394
- Mthfd2: (TS28, RT-PCR) PMID:24733394
- Mthfd2l: (TS28, RT-PCR) PMID:24733394
- Mtmr1 (myotubularin related protein 1): (TS28, RT-PCR)
- Mtmr2: (TS28, RT-PCR)
- Mtmr3: (TS28, knock-in reporter) PMID:24194600
- Mttp (microsomal triglyceride transfer protein): (TS27, RNA in situ) PMID:10744773; (TS28, RNA in situ) PMID:10744773
- Muc2: (TS28, immunohistochemistry) PMID:34391772
- Myc: (TS27, northern) PMID:2470008; (TS28, northern) PMID:2470008
- Mycn: (TS28, northern) PMID:2470008; (TS27, northern) PMID:2470008
- Myd88: (TS27, western) PMID:35493520; (TS27, RT-PCR) PMID:35493520; 2 more
- Myg1 (melanocyte proliferating gene 1): (TS28, RT-PCR) PMID:19014353
- Myh1: (TS28, knock-in reporter) PMID:24194600
- Mylip (myosin regulatory light chain interacting protein): (TS28, knock-in reporter) PMID:24194600
- Myo10: (TS28, northern) PMID:10799329
- Myo1a: (TS28, western) PMID:9933937
- Myo7a: (TS26, RNA in situ) PMID:9278160; (TS25, RNA in situ) PMID:9278160; 6 more
- Myo7b: (TS28, knock-in reporter) PMID:24194600
- Myocd: (TS21, RNA in situ) PMID:12397177; (TS24, RNA in situ) PMID:12640126
- Myorg: (TS28, knock-in reporter) PMID:24194600
- Naa15: (TS28, northern) PMID:11297529
- Naip1: (TS28, RT-PCR)
- Naxe: (TS28, knock-in reporter) PMID:24194600
- Nbea (neurobeachin): (TS28, RT-PCR) PMID:15071111
- Nbl1: (TS28, RNase protection) PMID:9831647
- Nbr1: (TS28, knock-in reporter) PMID:24194600
- Ncald: (TS28, knock-in reporter) PMID:24194600
- Ncbp3: (TS28, knock-in reporter) PMID:24194600
- Nckap1: (TS28, RT-PCR) PMID:19015308
- Nckap1l: (TS28, RT-PCR) PMID:19015308
- Ndrg4: (TS28, knock-in reporter) PMID:24194600
- Ndufb11: (TS28, northern) PMID:16962385
- Ndufv1: (TS28, knock-in reporter) PMID:24194600
- Nedd4: (TS28, knock-in reporter) PMID:24194600
- Nefm (neurofilament, medium polypeptide): (TS25, immunohistochemistry) PMID:9697851
- Nek2: (TS28, knock-in reporter) PMID:24194600
- Nek7: (TS28, knock-in reporter) PMID:24194600
- Nemf: (TS28, knock-in reporter) PMID:24194600
- Neo1: (TS27, RT-PCR) PMID:16032658; (TS28, RT-PCR) PMID:16032658; 1 more
- Nfat5: (TS28, knock-in reporter) PMID:24194600
- Nfatc3: (TS28, knock-in reporter) PMID:24194600
- Nfe2l2 (nuclear factor, erythroid derived 2, like 2): (TS23, RT-PCR) PMID:16971476; (TS21, RT-PCR) PMID:16971476; 2 more
- Nfkb1: (TS27, RT-PCR) PMID:35493520; (TS26, RT-PCR) PMID:35493520
- Nfkbia: (TS26, RT-PCR) PMID:36640323
- Nfx1 (nuclear transcription factor, X-box binding 1): (TS28, RT-PCR) PMID:12047746
- Nfyb: (TS20, RT-PCR) PMID:17131407
- Ngfr (nerve growth factor receptor (TNFR superfamily, member 16)): (TS28, knock-in reporter) PMID:24194600
- Nisch: (TS28, knock-in reporter) PMID:24194600
- Nkd1: (TS28, western) PMID:15546883; (TS28, northern) PMID:15546883
- Nkd2: (TS28, RT-PCR) PMID:15546883
- Nkx2-5: (TS20, RT-PCR) PMID:17131407
- Nkx6-1: (TS21, RT-PCR) PMID:16971476; (TS23, RT-PCR) PMID:16971476; 2 more
- Nmb: (TS28, knock-in reporter) PMID:24194600
- Nme6: (TS28, knock-in reporter) PMID:24194600
- Nmt1: (TS28, northern) PMID:15753093
- Nmt2: (TS28, northern) PMID:15753093
- Noc4l: (TS28, RT-PCR) PMID:28012024
- Nol4l: (TS28, knock-in reporter) PMID:24194600
- Nol6: (TS28, western) PMID:11895476
- Nop10: (TS28, knock-in reporter) PMID:24194600
- Notch1: (TS28, knock-in reporter) PMID:24194600
- Notch3: (TS28, RNA in situ) PMID:12617809
- Notch4: (TS28, RNA in situ) PMID:12617809
- Npas2: (TS26, RT-PCR) PMID:17299133; (TS28, northern) PMID:9012850
- Npff: (TS28, knock-in reporter) PMID:24194600
- Nptn: (TS28, knock-in reporter) PMID:24194600
- Nr0b2: (TS28, RT-PCR) PMID:23747249
- Nr1d1: (TS28, knock-in reporter) PMID:24194600
- Nr1h3: (TS28, RT-PCR) PMID:23747249
- Nr1h4: (TS28, RT-PCR) PMID:23747249; (TS26, RT-PCR) PMID:17299133
- Nr2f1 (nuclear receptor subfamily 2, group F, member 1): (TS28, knock-in reporter) PMID:24194600
- Nr5a2: (TS28, RT-PCR) PMID:23747249
- Nras: (TS21, northern) PMID:7632727; (TS19, RT-PCR) PMID:28117393; 8 more
- Nrsn1: (TS28, knock-in reporter) PMID:24194600
- Nrtn: (TS23, RT-PCR) PMID:22855506; (TS22, RT-PCR) PMID:22855506; 3 more
- Nsd3: (TS28, knock-in reporter) PMID:24194600
- Nsf: (TS28, knock-in reporter) PMID:24194600
- Nsun5: (TS28, knock-in reporter) PMID:24194600
- Nt5c: (TS28, knock-in reporter) PMID:24194600
- Nt5c1b: (TS28, knock-in reporter) PMID:24194600
- Nt5dc3: (TS28, western) PMID:15827139
- Ntaq1: (TS28, knock-in reporter) PMID:24194600
- Ntf3: (TS25, knock-in reporter) PMID:20387078; (TS21, knock-in reporter) PMID:20387078; 2 more
- Ntrk2: (TS27, RT-PCR) PMID:20460112; (TS23, RT-PCR) PMID:20460112; 4 more
- Ntsr1: (TS28, RT-PCR)
- Nub1: (TS28, knock-in reporter) PMID:24194600
- Nup37: (TS28, knock-in reporter) PMID:24194600
- Nup62: (TS28, knock-in reporter) PMID:24194600
- Nutf2: (TS28, knock-in reporter) PMID:24194600
- Nxn: (TS28, knock-in reporter) PMID:24194600
- Oas1e: (TS28, RT-PCR) PMID:31322925
- Odc1: (TS28, knock-in reporter) PMID:24194600
- Ogn: (TS28, knock-in reporter) PMID:24194600
- Oip5os1 (Opa interacting protein 5, opposite strand 1): (TS28, RT-PCR) PMID:29887379
- Olfm4: (TS28, northern) PMID:14962908
- Olr1: (TS28, RT-PCR) PMID:18474940
- Orai1: (TS28, knock-in reporter) PMID:24194600
- Osmr: (TS27, RNA in situ) PMID:12049776; (TS28, RNA in situ) PMID:12049776
- Osr2: (TS28, RT-PCR) PMID:23872338; (TS18, RNA in situ) PMID:21854845; 1 more
- Otc: (TS28, immunohistochemistry) PMID:12649734; (TS27, immunohistochemistry) PMID:12649734
- Otud4: (TS28, knock-in reporter) PMID:24194600
- Otulin: (TS28, western) PMID:27523608
- Ovol1: (TS22, RT-PCR) PMID:23266329; (TS28, knock-in reporter) PMID:24194600
- P2rx4: (TS28, knock-in reporter) PMID:24194600
- Pabpc1: (TS28, RT-PCR) PMID:15630085; (TS28, immunohistochemistry) PMID:30302808
- Pacsin2: (TS28, knock-in reporter) PMID:24194600
- Palb2: (TS28, knock-in reporter) PMID:24194600
- Palld: (TS28, RT-PCR) PMID:18924229
- Pank3: (TS28, knock-in reporter) PMID:24194600
- Paox: (TS28, RT-PCR) PMID:12660232
- Paqr7: (TS28, RT-PCR) PMID:18769639; (TS28, knock-in reporter) PMID:24194600
- Pard3: (TS28, knock-in reporter) PMID:24194600
- Pard6a (par-6 family cell polarity regulator alpha): (TS28, knock-in reporter) PMID:24194600
- Parg: (TS28, knock-in reporter) PMID:24194600
- Parp16: (TS28, knock-in reporter) PMID:24194600
- Parp8: (TS28, knock-in reporter) PMID:24194600
- Parpbp: (TS28, knock-in reporter) PMID:24194600
- Pate4: (TS28, knock-in reporter) PMID:24194600
- Pawr: (TS28, knock-in reporter) PMID:24194600
- Pax3: (TS20, RT-PCR) PMID:17131407
- Pbx1: (TS25, RT-PCR) PMID:16971476; (TS18, RT-PCR) PMID:16971476; 2 more
- Pbx3: (TS28, knock-in reporter) PMID:24194600
- Pcdh9: (TS28, knock-in reporter) PMID:24194600
- Pcdhb22: (TS28, knock-in reporter) PMID:24194600
- Pcgf1: (TS28, knock-in reporter) PMID:24194600
- Pcna: (TS25, immunohistochemistry) PMID:15121863
- Pcnx3: (TS28, knock-in reporter) PMID:24194600
- Pcp4l1: (TS28, knock-in reporter) PMID:24194600
- Pcsk5: (TS28, RNA in situ) PMID:16354705; (TS28, knock-in reporter) PMID:24194600
- Pcsk9: (TS20, RNA in situ) PMID:21518694; (TS25, RNA in situ) PMID:12552133; 2 more
- Pcyt1a: (TS28, RT-PCR) PMID:12842190
- Pcyt1b: (TS28, RT-PCR) PMID:12842190
- Pde11a: (TS27, immunohistochemistry) PMID:33127481; (TS22, immunohistochemistry) PMID:33127481; 3 more
- Pde1b: (TS28, RT-PCR)
- Pdgfa: (TS22, RT-PCR) PMID:23266329; (TS24, RT-PCR) PMID:23266329
- Pdgfc: (TS21, RNA in situ) PMID:10960785; (TS20, RNA in situ) PMID:10960785
- Pdgfra: (TS28, immunohistochemistry) PMID:23499552
- Pdgfrb: (TS28, knock-in reporter) PMID:24194600
- Pdpn: (TS28, knock-in reporter) PMID:24194600
- Pdx1: (TS24, knock-in reporter) PMID:8631275; (TS28, immunohistochemistry) PMID:34391772
